Organism: Sus scrofa
Source: Gene Ontology annotations
Aspect: cellular component
Evidence codes: IBA biological aspect of ancestor; IEA electronic annotation

Genes annotated directly (2):
- SQSTM1 (sequestosome 1): is active in, IBA | located in, IEA
- LRRK2 (leucine rich repeat kinase 2): located in, IEA

Further genes annotated to more specific terms (6):
CHMP1A, CHMP2A, CHMP2B, CHMP4A, CHMP5, CHMP6

GO term: amphisome
Intermediate organelles formed during macroautophagy through the fusion between autophagosomes and endosomes.
Identifier: GO:0044753
Parent terms: is a autophagosome
Child terms with annotated genes: amphisome membrane (6)
